# NAD transmembrane transporter activity

Organism: Homo sapiens
Source: Gene Ontology annotations
Aspect: molecular function
Evidence codes: EXP inferred from experiment; IBA biological aspect of ancestor; IDA direct assay; IEA electronic annotation; IMP mutant phenotype; ISS sequence or structural similarity

Enables the transfer of NAD from one side of a membrane to the other.

Genes annotated directly (5):
- SLC25A47 (solute carrier family 25 member 47): enables, ISS; IEA
- SLC25A52 (solute carrier family 25 member 52): enables, IDA PMID:32906142; IBA
- SLC25A53 (solute carrier family 25 member 53): enables, IBA
- SLC25A51 (solute carrier family 25 member 51): enables, IDA PMID:32906142; EXP PMID:33087354; IMP PMID:33087354; IMP PMID:33262325; 2 more
- SLC25A17 (solute carrier family 25 member 17): enables, IDA PMID:22185573; IBA

Identifier: GO:0051724
Synonyms: NAD (oxidized) transporter activity; NAD (reduced) transporter activity; NAD+ transporter activity; NADH transporter activity; nicotinamide adenine dinucleotide transmembrane transporter activity; oxidized NAD transporter activity
Parent terms: is a adenine nucleotide transmembrane transporter activity
